Organism: Rattus norvegicus
Source: Gene Ontology annotations
Aspect: biological process
Evidence codes: IBA biological aspect of ancestor; ISO sequence orthology

Genes annotated directly (2):
- Inpp5d (inositol polyphosphate-5-phosphatase D): acts upstream of or within, ISO | involved in, IBA
- Trib1 (tribbles pseudokinase 1): involved in, ISO

GO term: negative regulation of neutrophil differentiation
Any process that stops, prevents, or reduces the frequency, rate or extent of neutrophil differentiation.
Identifier: GO:0045659
Synonyms: down regulation of neutrophil differentiation; down-regulation of neutrophil differentiation; downregulation of neutrophil differentiation
Parent terms: is a negative regulation of granulocyte differentiation; is a regulation of neutrophil differentiation
Regulates: negatively regulates neutrophil differentiation
